Organism: Mus musculus
Source: Gene Ontology annotations
Aspect: molecular function
Evidence codes: IBA biological aspect of ancestor; IDA direct assay; IEA electronic annotation; ISO sequence orthology; ISS sequence or structural similarity

Genes annotated directly (4):
- Cirbp (cold inducible RNA binding protein): enables, ISS; ISO
- Map3k20 (mitogen-activated protein kinase kinase kinase 20): enables, ISS; IEA; ISO
- Nsun4 (NOL1/NOP2/Sun domain family, member 4): enables, IDA PMID:24516400
- Rps3 (ribosomal protein S3): enables, IEA; ISO

Genes annotated directly: enables, IBA (4):
Utp23, Mrps18c, Mrps18a, Mrps6

GO term: small ribosomal subunit rRNA binding
Binding to small ribosomal subunit RNA (SSU rRNA), a constituent of the small ribosomal subunit. In S. cerevisiae, this is the 18S rRNA.
Identifier: GO:0070181
Synonyms: 18S rRNA binding; SSU rRNA binding
Parent terms: is a rRNA binding
